Signaling by activated point mutants of FGFR3
Homo sapiens, Harmonizome dataset Reactome Pathways 2024

Link: https://reactome.org/PathwayBrowser/#/R-HSA-1839130
Set type: pathway
Association: protein-pathway associations from curated pathways
Measurement: association by literature curation

Genes (12):
FGF17, FGF1, FGF8, FGF16, FGF18, FGF4, FGF23, FGF5, FGF20, FGF2, FGFR3, FGF9
